Organism: Homo sapiens
Source: DSigDB
Evidence: PubChem bioassay activity

Targets (2):
- CYP2D6 (cytochrome P450 family 2 subfamily D member 6 (gene/pseudogene)): Potency 0.0158 uM; Potency 0.0631 uM
- CYP3A4 (cytochrome P450 family 3 subfamily A member 4): Potency 1.0 uM; Potency 1.9953 uM

Compound: proadifen
